Compounds and their targets, DGIdb
Organism: Homo sapiens
Each line gives the genes, then the name.

NR1I2 (DTC); NR1H4 (DTC) -> THEONELLASTEROL C
NR1I2 (DTC); NR1H4 (DTC) -> CONICASTEROL D
NR1I2 (DTC); NR1H4 (DTC) -> THEONELLASTEROL G
NR1I2 (DTC); NR1H4 (DTC) -> CONICASTEROL B
NR1I2 (PharmGKB) -> NAFCILLIN
NR1I2 (PharmGKB) -> RIFABUTIN
NR1I2 (PharmGKB); ABCC2 (DTC); ANPEP (NCI) -> CEFADROXIL ANHYDROUS
NR1I2 (PharmGKB); CYP2D6 (PharmGKB); HLA-A (PharmGKB) -> TERBINAFINE
NR1I2 (PharmGKB); CYP3A4 (DTC) -> OXICONAZOLE
NR1I2 (PharmGKB); FEN1 (DTC) -> DEMECLOCYCLINE
NR1I2 (PharmGKB); GLS (DTC); SLC22A8 (DTC) -> DICLOXACILLIN
NR1I2 (PharmGKB); HLA-B (PharmGKB) -> PENICILLIN V
NR1I2 (PharmGKB); NAT2 (PharmGKB); AR (DTC) -> RIFAPENTINE
NR1I2 (PharmGKB); PRL (NCI) -> HYPOXIS HEMEROCALLIDEA ROOT EXTRACT
NR1I2 (agonist; GuideToPharmacology) -> SR12813
NR1I2 (agonist; GuideToPharmacology) -> S20
NR1I2 (agonist; GuideToPharmacology) -> 5β-CHOLESTANE-3α,7α,12α-TRIOL
NR1I2 (agonist; GuideToPharmacology) -> SCHISANDRIN A
NR1I2 (agonist; GuideToPharmacology) -> (+)-S20
NR1I2 (agonist; GuideToPharmacology) -> GARCINOIC ACID
NR1I3 (DTC); AR (DTC) -> TRIPHENYL PHOSPHATE
NR1I3 (DTC); AR (DTC) -> PK 11195
NR1I3 (agonist; GuideToPharmacology) -> CITCO
NR1I3 (agonist; GuideToPharmacology); NR1I2 (agonist; GuideToPharmacology) -> 5β-PREGNANE-3,20-DIONE
NR2E1 (agonist; GuideToPharmacology) -> COMPOUND 10 [PMID: 34989568]
NR2E3 (DTC); GMNN (DTC) -> GNF-PF-3696
NR2E3 (DTC); TSHR (DTC); IDH1 (DTC) -> 2,4-DIACETYLPHLOROGLUCINOL
NR3C1 (DTC) -> REL-BENDIGOLE D
NR3C1 (DTC) -> DEXAMETHASONE-SPERMINE
NR3C1 (DTC) -> LGD-5552
NR3C1 (DTC) -> 6-HYDROXYFLAVONOL
NR3C1 (DTC) -> REL-BENDIGOLE E
NR3C1 (DTC) -> REL-BENDIGOLE F
NR3C1 (GuideToPharmacology) -> VAMOROLONE
NR3C1 (TTD) -> DE-110
NR3C1 (TTD) -> IONIS-GCCRRX
NR3C1 (TTD) -> GW-870086-X
NR3C1 (TTD) -> ETIPREDNOL DICLOACETATE
NR3C1 (TTD) -> FST-201
NR3C1 (TTD) -> TPI-1020
